# NA, Lung

Organism: Mus musculus
Source: singleCellBase
Tissue: Lung

Markers, PMID 29328912 (3):
- Elane (elastase, neutrophil expressed)
- Ctsg (cathepsin G)
- Mpo (myeloperoxidase)

Markers, PMID 30913038 (5):
Abca3, Lamp3, Lyz2, Sftpa1, Sftpc

Markers, PMID 30913038 (3):
- Scgb3a2 (secretoglobin, family 3A, member 2)
- Scgb1a1 (secretoglobin, family 1A, member 1)
- Scgb3a1 (secretoglobin, family 3A, member 1)

Markers, PMID 30913038 (3):
Foxj1 Cfap263 Ccdc39

Subtypes: MPP3.C3; ACE2; Club; Ciliated
Papers: BCG Educates Hematopoietic Stem Cells to Generate Protective Innate Immunity against Tuberculosis | Single-cell RNA sequencing identifies TGF-b as a key regenerative cue following LPS-induced lung injury
